# basement membrane organization (GO:0071711)

Organism: Rattus norvegicus
Source: miEAA, GO Annotations indirect mature

microRNAs (5):
rno-miR-124-3p rno-miR-29b-3p rno-miR-29a-3p rno-miR-29c-3p rno-miR-9a-5p
